PD226093
Homo sapiens, Probes & Drugs

Targets (6):
- GAA (alpha glucosidase): biochemical pActivity 4.75
- KMT2A (lysine methyltransferase 2A): biochemical pActivity 4.9
- MAPT (microtubule associated protein tau): biochemical pActivity 4.75
- MAZF: biochemical pActivity 4.88
- MEN1 (menin 1): biochemical pActivity 4.9
- UBE2N (ubiquitin conjugating enzyme E2 N): biochemical pActivity 5.65
